Gene set: protein localization to cell surface
Species: Homo sapiens
Database: Harmonizome dataset GO Biological Process Annotations
Description: A process in which a protein is transported to, or maintained in, a location within the external part of the cell wall and/or plasma membrane. (Gene Ontology, GO_0034394)
Link: http://amigo.geneontology.org/amigo/term/GO:0034394
Set type: biological process
Association: gene-biological process associations from curated gene annotations
Measurement: association by literature curation

Genes (20):
- FCN1 (ficolin 1)
- MRAP2 (melanocortin 2 receptor accessory protein 2)
- FGF10 (fibroblast growth factor 10)
- PTPRK (protein tyrosine phosphatase receptor type K)
- CTNNB1 (catenin beta 1)
- GPIHBP1 (glycosylphosphatidylinositol anchored high density lipoprotein binding protein 1)
- WNT11 (Wnt family member 11)
- EMP2 (epithelial membrane protein 2)
- MESD (mesoderm development LRP chaperone)
- MRAP (melanocortin 2 receptor accessory protein)
- ANK2 (ankyrin 2)
- SMURF1 (SMAD specific E3 ubiquitin protein ligase 1)
- ANGPT1 (angiopoietin 1)
- FGF7 (fibroblast growth factor 7)
- VCL (vinculin)
- USP4 (ubiquitin specific peptidase 4)
- PTPRU (protein tyrosine phosphatase receptor type U)
- FBLN5 (fibulin 5)
- FLNA (filamin A)
- ARF6 (ARF GTPase 6)
